Gene group: Aminopeptidases
Species: Homo sapiens
Database: HGNC gene groups
Description: Aminopeptidases catalyze the cleavage of amino acids from the amino terminus of protein (N-terminus) or peptide substrates. They are widely distributed throughout the animal and plant kingdoms and are found in many subcellular organelles, in cytoplasm, and as membrane components. Aminopeptidases are used in essential cellular functions. Many, but not all, of these peptidases are zinc metalloenzymes.
Identifier: HGNC group 104

Members (17):
ANPEP, DNPEP, ENPEP, ERAP1, ERAP2, LAP3, LNPEP, LVRN, METAP1, METAP1D, METAP2, NPEPL1, NPEPPS, RNPEP, XPNPEP1, XPNPEP2, XPNPEP3
